Organism: Mus musculus (genes given as human orthologs)
Source: Harmonizome dataset MPO Gene-Phenotype Associations
Set type: phenotype
Association: gene-phenotype associations from phenotyping studies of knockout mice
Measurement: association by various assays depending on phenotype

Genes (86):
- SIGLEC8 (sialic acid binding Ig like lectin 8)
- SHARPIN (SHANK associated RH domain interactor)
- ATP7B (ATPase copper transporting beta)
- IL5RA (interleukin 5 receptor subunit alpha)
- PRG2 (proteoglycan 2, pro eosinophil major basic protein)
- CCR3 (C-C motif chemokine receptor 3)
- IL21R (interleukin 21 receptor)
- LTB4R (leukotriene B4 receptor)
- LYST (lysosomal trafficking regulator)
- BHLHE41 (basic helix-loop-helix family member e41)
- ACVR2A (activin A receptor type 2A)
- IL5 (interleukin 5)
- TRIB1 (tribbles pseudokinase 1)
- ATP6V0A1 (ATPase H+ transporting V0 subunit a1)
- NOS2 (nitric oxide synthase 2)
- THBS1 (thrombospondin 1)
- CCL11 (C-C motif chemokine ligand 11)
- BMAL1 (basic helix-loop-helix ARNT like 1)
- FAS (Fas cell surface death receptor)
- ITGB7 (integrin subunit beta 7)
- SLC35C1 (solute carrier family 35 member C1)
- CCR2 (C-C motif chemokine receptor 2)
- SPRED1 (sprouty related EVH1 domain containing 1)
- MMP9 (matrix metallopeptidase 9)
- IL17RB (interleukin 17 receptor B)
- IKZF1 (IKAROS family zinc finger 1)
- ITGAL (integrin subunit alpha L)
- ABCG1 (ATP binding cassette subfamily G member 1)
- HCK (HCK proto-oncogene, Src family tyrosine kinase)
- TBK1 (TANK binding kinase 1)
- GALC (galactosylceramidase)
- CEBPE (CCAAT enhancer binding protein epsilon)
- LAIR1 (leukocyte associated immunoglobulin like receptor 1)
- IL33R (interleukin 33 receptor)
- FUT4 (fucosyltransferase 4)
- ITGB2 (integrin subunit beta 2)
- KISS1R (KISS1 receptor)
- IL4R (interleukin 4 receptor)
- RIOX2 (ribosomal oxygenase 2)
- CISH (cytokine inducible SH2 containing protein)
- IL33 (interleukin 33)
- IL13RA1 (interleukin 13 receptor subunit alpha 1)
- RAG1 (recombination activating 1)
- SELPLG (selectin P ligand)
- ABCB1 (ATP binding cassette subfamily B member 1)
- ICAM1 (intercellular adhesion molecule 1)
- IL4 (interleukin 4)
- LBR (lamin B receptor)
- GPC2 (glypican 2)
- FZD9 (frizzled class receptor 9)
- EPX (eosinophil peroxidase)
- GADD45A (growth arrest and DNA damage inducible alpha)
- GALNT1 (polypeptide N-acetylgalactosaminyltransferase 1)
- ITGAM (integrin subunit alpha M)
- FCER1A (Fc epsilon receptor Ia)
- FOXP3 (forkhead box P3)
- MYB (MYB proto-oncogene, transcription factor)
- RELB (RELB proto-oncogene, NF-kB subunit)
- TOMM5 (translocase of outer mitochondrial membrane 5)
- EP300 (EP300 lysine acetyltransferase)
- REL (REL proto-oncogene, NF-kB subunit)
- LIF (LIF interleukin 6 family cytokine)
- IL25 (interleukin 25)
- BCL6 (BCL6 transcription repressor)
- ARHGEF5 (Rho guanine nucleotide exchange factor 5)
- MIF (macrophage migration inhibitory factor)
- IL1R1 (interleukin 1 receptor type 1)
- SOCS1 (suppressor of cytokine signaling 1)
- GNAI2 (G protein subunit alpha i2)
- MAP3K14 (mitogen-activated protein kinase kinase kinase 14)
- GATA1 (GATA binding protein 1)
- IL13 (interleukin 13)
- FOXN1 (forkhead box N1)
- LAT (linker for activation of T cells)
- CSF2RB (colony stimulating factor 2 receptor subunit beta)
- CTSE (cathepsin E)
- CD34 (CD34 molecule)
- PTGDR2 (prostaglandin D2 receptor 2)
- SELP (selectin P)
- C3AR1 (complement C3a receptor 1)
- PIK3CG (phosphatidylinositol-4,5-bisphosphate 3-kinase catalytic subunit gamma)
- CCR4 (C-C motif chemokine receptor 4)
- BACH2 (BACH transcriptional regulator 2)
- LGALS3 (galectin 3)
- PRKDC (protein kinase, DNA-activated, catalytic subunit)
- PLA2G10 (phospholipase A2 group X)

Set: abnormal eosinophil morphology
any structural anomaly of the immature or mature forms of a granular leukocyte with a nucleus that usually has two lobes connected by one or more slender threads of chromatin, and cytoplasm containing coarse, round granules that are uniform in size and which can be stained by the dye eosin and is involved in clearance of parasitic infections and in allergic reactions (Mammalian Phenotype Ontology, MP_0005061)
Link: http://www.informatics.jax.org/searches/Phat.cgi?id=MP:0005061
